SNORD45B (Homo sapiens): relations recorded in curated interaction databases

SNORD45B interacts with RNA18S5 (IntAct) [PMID 27184079].